Organism: Homo sapiens
Source: Gene Ontology annotations
Aspect: biological process
Evidence codes: IDA direct assay; IMP mutant phenotype

Genes annotated directly (5):
- MACROH2A1 (macroH2A.1 histone): involved in, IDA PMID:26373281
- NSMCE2 (NSE2 SUMO ligase component of SMC5/6 complex): involved in, IMP PMID:19502785
- SLF1 (SMC5/6 complex localization factor 1): involved in, IMP PMID:25931565
- SLF2 (SMC5/6 complex localization factor 2): involved in, IMP PMID:25931565
- SMC5 (structural maintenance of chromosomes 5): involved in, IMP PMID:19502785

Further genes annotated to more specific terms (1):
- BUB1 (BUB1 mitotic checkpoint serine/threonine kinase)

GO term: positive regulation of maintenance of mitotic sister chromatid cohesion
Any process that increases the extent to which the association between sister chromatids of a replicated chromosome is maintained during a mitotic cell cycle.
Identifier: GO:0034184
Parent terms: is a positive regulation of maintenance of sister chromatid cohesion; is a regulation of maintenance of mitotic sister chromatid cohesion
Regulates: positively regulates maintenance of mitotic sister chromatid cohesion
Child terms with annotated genes: positive regulation of maintenance of mitotic sister chromatid cohesion, centromeric (1)
